# Monocyte Marrow CL:0000576

Organism: Mus musculus
Source: Enrichr library Tabula Muris
Set type: marker genes of a cell type
Resource: https://tabula-muris.ds.czbiohub.org/

Genes (74):
Lgals3, Evi2a, Cst3, Tmem51, Crip1, Cd302, Plbd1, Itgb7, Naaa, Plcb1, Irf5, Vcan, Tifab, Sulf2, Ifi30, Cd68, Cysltr1, Stom, Lrp1, Aif1, Olfm1, Clec7a, Apoc2, Pik3r6, Tlr8,
Psap, Nupr1, Dse, Tgfbi, Pid1, Ahnak, Galnt9, Ifi211, Csf1r, Slamf8, Lilra6, Metrnl, Hpse, Msr1, Fn1, Ccr2, Gpr141, Met, S100a4, Mpeg1, Stxbp6, Il13ra1, Arhgef10l, Emilin2, Lrrc25,
Ctsh, Krt80, Tmem106a, Batf3, Arhgef37, Apba1, Pld4, Nrp1, F13a1, Cd300lg, Dpep2, Ctss, Cx3cr1, F10, Gpr35, Rassf4, Rnd3, Itga1, Adora2b, Ptpro, Ppfia4, Atp1a3, Anxa5, Dusp3
